# cell lysis

Organism: Schizosaccharomyces pombe
Source: PomBase single-locus phenotype annotations

An inviable phenotype in which a cell lyses, i.e. the plasma membrane ruptures and cytoplasm is lost. Note that in fission yeast cell lysis, the integrity of the cell wall is also compromised.

Genes whose perturbation gives this phenotype (21):
- spn2 (septin spn2): spn2delta (deletion, microscopy) PMID:28410370
- rng10 (protein Rng10): rng10(751-1038) (partial_amino_acid_deletion, Not assayed or wild type, microscopy) PMID:27385337; rng10(751-1038) (partial_amino_acid_deletion, Not assayed or wild type, microscopy) PMID:30840879; rng10(201-1038) (partial_amino_acid_deletion, Not assayed or wild type, microscopy) PMID:27385337; 7 more
- pqr1 (ubiquitin-protein ligase E3): pqr1delta (deletion, microscopy) PMID:28410370
- msc1 (Swr1 complex histone demethylase subunit Msc1): msc1delta (deletion, microscopy) PMID:28410370
- pas1 (cyclin Pas1): pas1delta (deletion, microscopy) PMID:29319508
- SPOM_SPAC4F10.17 (uncharacterized protein): SPAC4F10.17delta (deletion, microscopy) PMID:28410370
- inp53 (inositol polyphosphate phosphatase): inp53delta (deletion, microscopy) PMID:28410370
- vps5 (retromer complex subunit Vps5): vps5delta (deletion, microscopy) PMID:28410370
- rga7 (Rho-type GTPase-activating protein Rga7): rga7delta (deletion, microscopy) PMID:27385337
- spo7 (ArfGEF Spo7): spo7delta (deletion, microscopy) PMID:28410370
- egd2 (nascent polypeptide-associated complex alpha subunit Egd2): egd2delta (deletion, microscopy) PMID:28410370
- ypa1 (type 2A protein phosphatase regulator): ypa1delta (deletion, microscopy) PMID:29319508
- wos2 (p23 chaperone protein wos2): wos2delta (deletion, microscopy) PMID:28410370
- ubp2 (ubiquitin hydrolase Ubp2): ubp2delta (deletion, microscopy) PMID:28410370
- pho7 (transcription factor Pho1): pho7delta (deletion, microscopy) PMID:29319508
- hob1 (BAR adaptor protein Hob1): hob1delta (deletion, microscopy) PMID:28410370
- cwf12 (protein Cwf12): cwf12delta (deletion, microscopy) PMID:28410370
- dak1 (dihydroxyacetone kinase Dak1): dak1delta (deletion, microscopy) PMID:28410370
- lag1 (sphingosine N-acyltransferase Lag1): lag1delta (deletion, microscopy) PMID:28410370
- snf5 (SWI/SNF complex subunit Snf5): snf5delta (deletion, microscopy) PMID:29319508
- SPOM_SPBC577.03C (GCN5-related N-acetyltransferase): nat9delta (deletion, microscopy) PMID:28410370

Further genes annotated to more specific terms (121):
rtr1 cdc14 cwg2 end4 pub1 tlg2 arp3 rng3 erd1 rtn1 rpl1702 gpi17 ent3 mei4 psu1 pps1 lcb2 scj1 pvg1 atp10 ccr4 brl2 mtl2 exo2 pmk1
ync13 rga3 ccr1 rgf3 myo51 etd1 rgf1 sid2 vps45 spg1 rpl3202 apm1 gas1 png1 arp2 pck2 caf1 SPOM_SPCC613.03 bgs4 imt3 tdh1 cdc4 wis1 mae2 tyw1
sty1 dld1 scw1 trs120 pek1 asp1 rga8 rga2 plb1 bgs1 rng8 emp46 svf1 spc2 msy2 fus1 spo5 vrg4 int6 hsp90 yam8 meu29 ngg1 mug86 mor2
rho1 smi1 rga1 ubi1 arc1 cdc7 git7 ckb1 its8 ptn1 mac1 ura4 pmo25 rga5 wsc1 rga6 myo1 pat1 rtc3 sak1 lac1 ada2 rhp6 ppc89 bgs2
mob1 utp502 dbl6 ogm1 sec8 apl3 rng9 sec3 imp2 btn1 cka1 sap1 mbx2 byr4 pwp1 pal1 fim1 ksg1 ags1 pkd2 art1

Identifier: FYPO:0002488
Synonyms: cytolysis; inviable, lysed cell
Parent terms: is a inviable cell
Child terms with annotated genes: vegetative cell lysis (119); spore lysis (4); cell lysis during mating (1)
